Organism: Homo sapiens
Source: Enrichr library PFOCR Pathways 2023
Set type: genes read from a pathway figure of a published paper
Resource: https://pfocr.wikipathways.org/

Genes (15):
- CASP1 (caspase 1)
- BRCA1 (BRCA1 DNA repair associated)
- DDX20 (DEAD-box helicase 20)
- CCNE1 (cyclin E1)
- SSB (small RNA binding exonuclease protection factor La)
- BDNF (brain derived neurotrophic factor)
- SOCS2 (suppressor of cytokine signaling 2)
- CDKN2A (cyclin dependent kinase inhibitor 2A)
- KLF4 (KLF transcription factor 4)
- IRF4 (interferon regulatory factor 4)
- TNFSF12 (TNF superfamily member 12)
- SMAD2 (SMAD family member 2)
- CDK4 (cyclin dependent kinase 4)
- SMAD3 (SMAD family member 3)
- NFATC2 (nuclear factor of activated T cells 2)

Gene list: PMC4957033 F5
Study: PMC4957033
